# Elevated expression in Adipocytes (cell type)

Organism: Homo sapiens
Source: Human Protein Atlas

Genes (565):
- ABCA1: (cell type enhanced, 432.4 nCPM)
- ABCA6: (cell type enhanced, 168.6 nCPM)
- ABCC11: (cell type enhanced, 103.5 nCPM)
- ABCD2: (cell type enhanced, 376.3 nCPM)
- ABHD12B: (cell type enhanced, 63.9 nCPM)
- ABHD14A-ACY1: (cell type enhanced, 4.6 nCPM)
- ABHD14B: (cell type enhanced, 21.6 nCPM)
- ACACB: (cell type enhanced, 3715.9 nCPM)
- ACADL: (cell type enhanced, 140.1 nCPM)
- ACKR4: (cell type enhanced, 59.1 nCPM)
- ACO1: (cell type enhanced, 270.8 nCPM)
- ACOT6: (cell type enhanced, 21.5 nCPM)
- ACOX2: (cell type enhanced, 37.0 nCPM)
- ACSF2 (acyl-CoA synthetase family member 2): (cell type enhanced, 112.5 nCPM)
- ACSM6: (cell type enhanced, 42.5 nCPM)
- ACSS2: (cell type enhanced, 425.7 nCPM)
- ACSS3: (cell type enhanced, 467.9 nCPM)
- ACTBL2 (actin beta like 2): (cell type enhanced, 1.6 nCPM)
- ACTMAP: (cell type enhanced, 32.6 nCPM)
- ACVR1C: (cell type enhanced, 361.7 nCPM)
- ADAM21: (cell type enhanced, 56.4 nCPM)
- ADAMTS10: (cell type enhanced, 55.6 nCPM)
- ADAMTS12: (cell type enhanced, 288.8 nCPM)
- ADAMTS15: (cell type enhanced, 56.6 nCPM)
- ADAMTS2 (ADAM metallopeptidase with thrombospondin type 1 motif 2): (cell type enhanced, 114.4 nCPM)
- ADAMTS5: (cell type enhanced, 115.2 nCPM)
- ADAMTS7: (cell type enhanced, 11.8 nCPM)
- ADCY5 (adenylate cyclase 5): (cell type enhanced, 247.0 nCPM)
- ADCY6: (cell type enhanced, 134.9 nCPM)
- ADIPOQ: (cell type enriched, 482.7 nCPM)
- ADORA1 (adenosine A1 receptor): (cell type enhanced, 20.5 nCPM)
- ADRA1A: (cell type enhanced, 234.0 nCPM)
- AFAP1L1: (cell type enhanced, 89.8 nCPM)
- AGBL3: (cell type enhanced, 129.0 nCPM)
- AGMO (alkylglycerol monooxygenase): (cell type enhanced, 211.9 nCPM)
- AIFM2: (cell type enhanced, 191.6 nCPM)
- AKR1B15: (cell type enhanced, 3.0 nCPM)
- AKR1C8: (group enriched, 36.6 nCPM)
- ALDH1L1: (cell type enhanced, 183.8 nCPM)
- ALPK3: (cell type enhanced, 116.6 nCPM)
- AMOTL2: (cell type enhanced, 54.0 nCPM)
- AMZ1: (cell type enhanced, 88.0 nCPM)
- ANGPT1: (cell type enhanced, 461.8 nCPM)
- ANGPT2: (cell type enhanced, 111.1 nCPM)
- ANGPT4 (angiopoietin 4): (cell type enhanced, 9.8 nCPM)
- ANGPTL2: (cell type enhanced, 53.3 nCPM)
- ANGPTL4: (cell type enhanced, 215.7 nCPM)
- ANGPTL5: (cell type enhanced, 12.8 nCPM)
- ANGPTL6: (cell type enhanced, 6.8 nCPM)
- ANKDD1A: (cell type enhanced, 96.1 nCPM)
- ANKUB1: (cell type enhanced, 367.0 nCPM)
- ANO3: (cell type enhanced, 199.1 nCPM)
- ANO6: (cell type enhanced, 912.9 nCPM)
- ANXA6: (cell type enhanced, 233.1 nCPM)
- AOC3: (cell type enhanced, 92.6 nCPM)
- APBB1IP: (cell type enhanced, 600.2 nCPM)
- APBB2: (cell type enhanced, 752.3 nCPM)
- APCDD1: (cell type enhanced, 178.3 nCPM)
- APOL6: (cell type enhanced, 141.8 nCPM)
- AQP7: (cell type enhanced, 764.6 nCPM)
- AQP7B: (cell type enriched, 205.1 nCPM)
- AR: (cell type enhanced, 241.0 nCPM)
- ARHGAP20: (cell type enhanced, 279.2 nCPM)
- ARHGEF39: (cell type enhanced, 73.3 nCPM)
- ARHGEF40: (cell type enhanced, 95.0 nCPM)
- ARHGEF6 (Rac/Cdc42 guanine nucleotide exchange factor 6): (cell type enhanced, 205.5 nCPM)
- ASPH: (cell type enhanced, 1583.1 nCPM)
- ATOSA: (cell type enhanced, 471.8 nCPM)
- ATP1A2: (cell type enhanced, 329.9 nCPM)
- ATXN1L (ataxin 1 like): (cell type enhanced, 61.5 nCPM)
- AWAT1: (cell type enhanced, 4.0 nCPM)
- B3GALT2: (cell type enhanced, 14.5 nCPM)
- B3GALT9: (cell type enhanced, 14.7 nCPM)
- BCL2: (cell type enhanced, 1139.2 nCPM)
- BCL2L2-PABPN1: (cell type enhanced, 44.5 nCPM)
- BCL6-AS1 (BCL6 antisense RNA 1): (group enriched, 247.7 nCPM)
- BEAN1: (cell type enhanced, 43.4 nCPM)
- BHMT2: (cell type enhanced, 113.8 nCPM)
- BLCAP: (cell type enhanced, 308.6 nCPM)
- BMP5: (cell type enhanced, 54.1 nCPM)
- BMPER (BMP binding endothelial regulator): (cell type enhanced, 177.2 nCPM)
- BNC2: (cell type enhanced, 591.7 nCPM)
- BORCS8: (cell type enhanced, 2.7 nCPM)
- BPHL (biphenyl hydrolase like): (cell type enhanced, 88.4 nCPM)
- BTBD18: (cell type enhanced, 16.2 nCPM)
- BTD: (cell type enhanced, 336.2 nCPM)
- C10orf105: (cell type enhanced, 10.7 nCPM)
- C14orf180: (cell type enhanced, 2.9 nCPM)
- C14orf39: (cell type enhanced, 69.4 nCPM)
- C19orf12: (cell type enhanced, 133.0 nCPM)
- C1QL3: (cell type enhanced, 6.5 nCPM)
- C1QTNF7: (cell type enhanced, 268.7 nCPM)
- C3orf49: (cell type enhanced, 23.5 nCPM)
- C3orf62: (cell type enhanced, 48.2 nCPM)
- C5orf34: (cell type enhanced, 35.0 nCPM)
- C6: (cell type enhanced, 138.5 nCPM)
- C7: (cell type enhanced, 276.1 nCPM)
- C8orf34: (cell type enhanced, 210.7 nCPM)
- C8orf44-SGK3: (cell type enhanced, 31.0 nCPM)
- CACNA2D1: (cell type enhanced, 818.1 nCPM)
- CALCB: (cell type enhanced, 23.2 nCPM)
- CALCRL: (cell type enhanced, 379.9 nCPM)
- CASP12: (cell type enhanced, 4.0 nCPM)
- CAV2 (caveolin 2): (cell type enhanced, 1030.7 nCPM)
- CC2D2A: (cell type enhanced, 228.5 nCPM)
- CC2D2B: (cell type enhanced, 127.9 nCPM)
- CCDC18: (cell type enhanced, 195.5 nCPM)
- CCDC3: (cell type enhanced, 282.3 nCPM)
- CCDC39: (group enriched, 113.6 nCPM)
- CD36 (CD36 molecule (CD36 blood group)): (cell type enhanced, 2202.8 nCPM)
- CD96 (CD96 molecule): (cell type enhanced, 232.4 nCPM)
- CDH23: (cell type enhanced, 172.1 nCPM)
- CEACAM1: (cell type enhanced, 257.2 nCPM)
- CELF2: (cell type enhanced, 1537.5 nCPM)
- CEPT1: (cell type enhanced, 194.4 nCPM)
- CHAD: (cell type enhanced, 8.6 nCPM)
- CHERP: (cell type enhanced, 2.6 nCPM)
- CHRDL1: (cell type enhanced, 89.7 nCPM)
- CHRM5: (cell type enhanced, 60.6 nCPM)
- CIDEC: (group enriched, 196.9 nCPM)
- CLDN20 (claudin 20): (cell type enhanced, 21.4 nCPM)
- CLMP: (cell type enhanced, 524.2 nCPM)
- CLSTN2: (cell type enhanced, 1124.0 nCPM)
- CNTFR: (cell type enhanced, 59.8 nCPM)
- COBLL1: (cell type enhanced, 1028.6 nCPM)
- COL10A1: (cell type enhanced, 111.4 nCPM)
- COL12A1: (cell type enhanced, 114.4 nCPM)
- COL15A1 (collagen type XV alpha 1 chain): (cell type enhanced, 184.0 nCPM)
- COL4A1 (collagen type IV alpha 1 chain): (cell type enhanced, 939.8 nCPM)
- COL4A2: (cell type enhanced, 1512.1 nCPM)
- COL5A2: (cell type enhanced, 355.9 nCPM)
- COL5A3: (cell type enhanced, 96.9 nCPM)
- COL8A1: (cell type enhanced, 342.2 nCPM)
- COPG2: (cell type enhanced, 859.5 nCPM)
- CPAMD8: (cell type enhanced, 62.8 nCPM)
- CPHXL: (cell type enhanced, 6.3 nCPM)
- CPHXL2: (cell type enhanced, 18.8 nCPM)
- CPM: (cell type enhanced, 701.7 nCPM)
- CSAD: (cell type enhanced, 239.9 nCPM)
- CSPG4 (chondroitin sulfate proteoglycan 4): (cell type enhanced, 52.3 nCPM)
- CTRL: (cell type enhanced, 3.0 nCPM)
- CYP2R1 (cytochrome P450 family 2 subfamily R member 1): (cell type enhanced, 97.2 nCPM)
- DAPK2 (death associated protein kinase 2): (cell type enhanced, 361.0 nCPM)
- DARS2 (aspartyl-tRNA synthetase 2, mitochondrial): (cell type enhanced, 57.6 nCPM)
- DBX2: (group enriched, 8.6 nCPM)
- DCLRE1B (DNA cross-link repair 1B): (cell type enhanced, 13.9 nCPM)
- DDR2: (cell type enhanced, 304.7 nCPM)
- DEFB125: (group enriched, 4.2 nCPM)
- DEFB131B: (cell type enhanced, 6.3 nCPM)
- DGAT2: (cell type enhanced, 313.4 nCPM)
- DGAT2L6: (cell type enhanced, 7.8 nCPM)
- DHDDS: (cell type enhanced, 159.5 nCPM)
- DIO3: (group enriched, 46.7 nCPM)
- DLAT: (cell type enhanced, 172.1 nCPM)
- DLC1: (cell type enhanced, 1635.4 nCPM)
- DMD: (cell type enhanced, 1918.6 nCPM)
- DMGDH: (cell type enhanced, 185.6 nCPM)
- DNAAF19: (cell type enhanced, 2.5 nCPM)
- DNAJC14: (group enriched, 44.9 nCPM)
- DNHD1: (cell type enhanced, 165.1 nCPM)
- DOCK11: (cell type enhanced, 500.4 nCPM)
- DOCK6 (dedicator of cytokinesis 6): (cell type enhanced, 120.5 nCPM)
- DRD5: (cell type enhanced, 1.7 nCPM)
- DUXB: (cell type enhanced, 5.1 nCPM)
- DZIP1L (DAZ interacting zinc finger protein 1 like): (cell type enhanced, 56.6 nCPM)
- EBF1: (cell type enhanced, 5390.7 nCPM)
- EBF2: (cell type enhanced, 82.5 nCPM)
- EBF3: (cell type enhanced, 115.5 nCPM)
- ECHDC1: (cell type enhanced, 310.1 nCPM)
- ECM2: (cell type enhanced, 217.9 nCPM)
- EEPD1: (cell type enhanced, 643.7 nCPM)
- EFCAB13: (cell type enhanced, 147.6 nCPM)
- EHBP1: (cell type enhanced, 1746.1 nCPM)
- EHHADH: (cell type enhanced, 77.6 nCPM)
- ELMOD3: (cell type enriched, 580.2 nCPM)
- EMILIN3: (group enriched, 16.2 nCPM)
- ENO3: (cell type enhanced, 62.2 nCPM)
- ENPP1: (cell type enhanced, 91.8 nCPM)
- ENSG00000131152: (cell type enhanced, 19.3 nCPM)
- ENSG00000173867: (cell type enhanced, 29.1 nCPM)
- ENSG00000239395: (cell type enhanced, 4.7 nCPM)
- ENSG00000249209: (group enriched, 1994.6 nCPM)
- ENSG00000251184: (cell type enhanced, 7.0 nCPM)
- ENSG00000258465: (cell type enhanced, 18.8 nCPM)
- ENSG00000258529: (cell type enhanced, 4.2 nCPM)
- ENSG00000258728: (cell type enhanced, 2.6 nCPM)
- ENSG00000260007: (cell type enhanced, 17.9 nCPM)
- ENSG00000265118: (cell type enhanced, 1.9 nCPM)
- ENSG00000267173: (cell type enhanced, 1.9 nCPM)
- ENSG00000267318: (group enriched, 115.7 nCPM)
- ENSG00000267360: (cell type enhanced, 27.4 nCPM)
- ENSG00000268361: (cell type enhanced, 5.5 nCPM)
- ENSG00000268790: (cell type enhanced, 3.3 nCPM)
- ENSG00000269095: (cell type enhanced, 1.0 nCPM)
- ENSG00000274944: (cell type enhanced, 1.2 nCPM)
- ENSG00000280778: (cell type enhanced, 2.7 nCPM)
- ENSG00000281039: (cell type enhanced, 27.1 nCPM)
- ENSG00000282218: (cell type enhanced, 28.7 nCPM)
- ENSG00000283761: (cell type enhanced, 3.9 nCPM)
- ENSG00000284512: (cell type enhanced, 13.4 nCPM)
- ENSG00000285547: (cell type enhanced, 4.3 nCPM)
- ENSG00000285655: (cell type enhanced, 8.2 nCPM)
- ENSG00000285880: (cell type enhanced, 1.6 nCPM)
- ENSG00000286221: (cell type enhanced, 12.6 nCPM)
- ENSG00000289690: (cell type enhanced, 6.3 nCPM)
- EPHA3: (cell type enhanced, 82.8 nCPM)
- ERCC6L: (cell type enhanced, 15.0 nCPM)
- ESR1: (cell type enhanced, 391.0 nCPM)
- EXOC1L: (cell type enhanced, 2.1 nCPM)
- FABP4: (cell type enhanced, 1143.4 nCPM)
- FABP9: (cell type enhanced, 1.8 nCPM)
- FAM13A: (cell type enhanced, 918.1 nCPM)
- FAM228B: (cell type enhanced, 137.8 nCPM)
- FAM47E-STBD1: (cell type enhanced, 42.0 nCPM)
- FBLN2: (cell type enhanced, 85.7 nCPM)
- FBN1: (cell type enhanced, 338.4 nCPM)
- FERMT2: (cell type enhanced, 419.6 nCPM)
- FFAR4: (cell type enhanced, 167.0 nCPM)
- FGF10: (cell type enhanced, 59.1 nCPM)
- FGF2 (fibroblast growth factor 2): (cell type enhanced, 117.1 nCPM)
- FGF8: (cell type enhanced, 2.8 nCPM)
- FHL1 (four and a half LIM domains 1): (cell type enhanced, 294.0 nCPM)
- FIGN: (cell type enhanced, 492.1 nCPM)
- FIRRM: (cell type enhanced, 62.6 nCPM)
- FLG2: (cell type enhanced, 3.2 nCPM)
- FOXH1: (cell type enhanced, 6.9 nCPM)
- FOXN4: (cell type enhanced, 28.1 nCPM)
- FOXO1: (cell type enhanced, 983.4 nCPM)
- FREM1: (cell type enhanced, 199.1 nCPM)
- FREM3: (cell type enhanced, 22.7 nCPM)
- FRMD4A: (cell type enhanced, 1054.9 nCPM)
- FSHR: (cell type enhanced, 26.2 nCPM)
- FSIP2: (cell type enhanced, 83.9 nCPM)
- FZD4: (cell type enhanced, 189.5 nCPM)
- GABRA3: (cell type enhanced, 36.1 nCPM)
- GABRE: (cell type enhanced, 398.4 nCPM)
- GBE1: (cell type enhanced, 1160.0 nCPM)
- GCOM1: (cell type enhanced, 16.4 nCPM)
- GDAP1L1: (cell type enhanced, 41.4 nCPM)
- GDPD5: (cell type enhanced, 100.9 nCPM)
- GHR: (group enriched, 3141.2 nCPM)
- GLIPR1L1: (cell type enhanced, 113.1 nCPM)
- GLRA1: (cell type enhanced, 19.4 nCPM)
- GLRX: (cell type enhanced, 594.5 nCPM)
- GLYAT: (cell type enhanced, 218.7 nCPM)
- GNAI1: (cell type enhanced, 280.6 nCPM)
- GPAM: (cell type enriched, 1999.4 nCPM)
- GPC6: (cell type enhanced, 1074.2 nCPM)
- GPD1: (cell type enhanced, 318.4 nCPM)
- GRK3: (cell type enhanced, 987.4 nCPM)
- GSC: (cell type enhanced, 4.2 nCPM)
- GSDMB: (cell type enhanced, 68.0 nCPM)
- GSE1 (Gse1 coiled-coil protein): (cell type enhanced, 682.5 nCPM)
- GSTM2: (cell type enhanced, 36.9 nCPM)
- GUCY2C: (cell type enhanced, 64.2 nCPM)
- GYG2: (group enriched, 580.6 nCPM)
- GYPE: (cell type enhanced, 15.9 nCPM)
- HACD2: (cell type enhanced, 328.3 nCPM)
- HCAR1: (cell type enhanced, 8.5 nCPM)
- HCRTR1: (cell type enhanced, 9.8 nCPM)
- HEATR4: (cell type enhanced, 66.2 nCPM)
- HEPACAM: (cell type enhanced, 63.7 nCPM)
- HEPN1: (cell type enhanced, 48.4 nCPM)
- HK2 (hexokinase 2): (cell type enhanced, 305.2 nCPM)
- HPSE2: (cell type enhanced, 295.5 nCPM)
- HRNR: (cell type enhanced, 5.2 nCPM)
- HSDL2: (cell type enhanced, 295.8 nCPM)
- HSPG2: (cell type enhanced, 230.7 nCPM)
- HTR2B: (cell type enhanced, 33.3 nCPM)
- IGF1: (cell type enhanced, 442.9 nCPM)
- IHO1: (cell type enhanced, 136.1 nCPM)
- IL16: (cell type enhanced, 112.0 nCPM)
- IL18BP: (cell type enhanced, 20.0 nCPM)
- IL5: (cell type enhanced, 12.4 nCPM)
- INKA2: (cell type enhanced, 84.2 nCPM)
- INSL6: (cell type enhanced, 71.6 nCPM)
- IRGM: (cell type enhanced, 10.2 nCPM)
- IRS1 (insulin receptor substrate 1): (cell type enhanced, 166.1 nCPM)
- IRX6: (cell type enhanced, 16.0 nCPM)
- ITGA1: (cell type enhanced, 192.3 nCPM)
- ITIH5: (cell type enhanced, 524.1 nCPM)
- ITSN1: (cell type enhanced, 928.3 nCPM)
- KANK4: (cell type enhanced, 109.1 nCPM)
- KCNIP2: (cell type enhanced, 230.9 nCPM)
- KCNS2: (cell type enhanced, 1.2 nCPM)
- KCNU1: (group enriched, 106.5 nCPM)
- KIF7: (cell type enhanced, 37.4 nCPM)
- KLB: (cell type enhanced, 193.2 nCPM)
- KLF14 (KLF transcription factor 14): (cell type enhanced, 1.7 nCPM)
- KLF8: (cell type enhanced, 58.4 nCPM)
- L3HYPDH: (cell type enhanced, 54.4 nCPM)
- LAMA4: (cell type enhanced, 2273.6 nCPM)
- LAMC1: (cell type enhanced, 430.7 nCPM)
- LBHD1: (cell type enhanced, 37.3 nCPM)
- LDLRAD2: (cell type enhanced, 34.8 nCPM)
- LDLRAD3: (cell type enhanced, 352.7 nCPM)
- LGALS12: (group enriched, 152.6 nCPM)
- LHCGR: (cell type enriched, 3.4 nCPM)
- LIMA1: (cell type enhanced, 906.4 nCPM)
- LIPE: (group enriched, 452.0 nCPM)
- LMO3: (cell type enhanced, 388.0 nCPM)
- LOC122539214: (cell type enhanced, 3.3 nCPM)
- LOXL2: (cell type enhanced, 77.1 nCPM)
- LPL: (group enriched, 887.8 nCPM)
- LRIG1: (cell type enhanced, 239.7 nCPM)
- LRP1: (cell type enhanced, 513.4 nCPM)
- LRRC10 (leucine rich repeat containing 10): (group enriched, 1.7 nCPM)
- LRRIQ3: (cell type enhanced, 129.2 nCPM)
- LRRN3: (cell type enhanced, 116.2 nCPM)
- LRRN4 (leucine rich repeat neuronal 4): (cell type enhanced, 15.8 nCPM)
- LRTOMT: (cell type enhanced, 14.0 nCPM)
- LVRN: (cell type enhanced, 351.7 nCPM)
- LYSMD1: (cell type enhanced, 18.4 nCPM)
- MACROH2A2: (cell type enhanced, 270.1 nCPM)
- MAOA: (cell type enhanced, 378.3 nCPM)
- MAOB: (cell type enhanced, 169.4 nCPM)
- MAP1LC3C: (cell type enhanced, 1.2 nCPM)
- MAP2K6: (cell type enhanced, 275.8 nCPM)
- MAPK11: (cell type enhanced, 13.2 nCPM)
- MARK1: (cell type enhanced, 270.9 nCPM)
- MASP2: (cell type enhanced, 70.6 nCPM)
- MBD3L3: (cell type enhanced, 2.6 nCPM)
- MCAM: (cell type enhanced, 110.0 nCPM)
- MDFIC: (cell type enhanced, 614.0 nCPM)
- ME1: (cell type enhanced, 398.3 nCPM)
- MEST: (group enriched, 277.8 nCPM)
- MGST1: (cell type enhanced, 1314.2 nCPM)
- MKRN2OS (MKRN2 opposite strand): (cell type enhanced, 156.3 nCPM)
- MLXIPL (MLX interacting protein like): (cell type enhanced, 500.8 nCPM)
- MME: (cell type enhanced, 329.8 nCPM)
- MMP21: (cell type enhanced, 18.3 nCPM)
- MOCS1: (cell type enhanced, 91.9 nCPM)
- MOGAT1: (group enriched, 145.8 nCPM)
- MRAP: (cell type enhanced, 29.3 nCPM)
- MRAS: (cell type enhanced, 149.0 nCPM)
- MREG: (cell type enhanced, 140.6 nCPM)
- MROH2B: (group enriched, 29.9 nCPM)
- MSC: (cell type enhanced, 9.6 nCPM)
- MTBP: (cell type enhanced, 66.8 nCPM)
- MTHFD1: (cell type enhanced, 125.2 nCPM)
- MTX1: (cell type enhanced, 8.1 nCPM)
- MYCBP2: (cell type enhanced, 1066.7 nCPM)
- MYH13 (myosin heavy chain 13): (cell type enhanced, 25.9 nCPM)
- MYH4: (group enriched, 8.6 nCPM)
- MYO1C (myosin IC): (cell type enhanced, 194.1 nCPM)
- MYO1H: (cell type enhanced, 34.0 nCPM)
- NBN: (cell type enhanced, 372.7 nCPM)
- NCBP2L (nuclear cap binding protein subunit 2 like): (cell type enhanced, 5.2 nCPM)
- NDUFC2-KCTD14: (cell type enriched, 179.5 nCPM)
- NFS1: (cell type enhanced, 20.4 nCPM)
- NGF (nerve growth factor): (cell type enhanced, 65.3 nCPM)
- NID2: (cell type enhanced, 41.5 nCPM)
- NIPSNAP3B: (cell type enhanced, 70.7 nCPM)
- NME9: (cell type enhanced, 97.4 nCPM)
- NMUR1: (cell type enhanced, 7.3 nCPM)
- NPR1: (cell type enhanced, 23.4 nCPM)
- NPR3: (cell type enhanced, 89.0 nCPM)
- NPY1R: (cell type enhanced, 176.0 nCPM)
- NPY5R: (cell type enhanced, 16.1 nCPM)
- NRIP1: (cell type enhanced, 330.3 nCPM)
- NRIP2: (cell type enhanced, 7.4 nCPM)
- NRP1: (cell type enhanced, 546.5 nCPM)
- NUDT13: (cell type enhanced, 40.2 nCPM)
- NUDT6: (cell type enhanced, 57.5 nCPM)
- NUTM2A: (cell type enhanced, 2.0 nCPM)
- NUTM2B: (cell type enhanced, 1.0 nCPM)
- NWD2: (cell type enhanced, 179.8 nCPM)
- OGA: (cell type enhanced, 852.6 nCPM)
- OGG1: (cell type enhanced, 74.2 nCPM)
- OR10A2: (cell type enhanced, 1.8 nCPM)
- OR13G1 (olfactory receptor family 13 subfamily G member 1): (group enriched, 2.8 nCPM)
- OR14A2: (cell type enhanced, 7.4 nCPM)
- OR1C1: (cell type enhanced, 1.4 nCPM)
- OR2A1: (cell type enriched, 4.4 nCPM)
- OR2C3: (cell type enhanced, 1.8 nCPM)
- OR51I2: (cell type enhanced, 1.7 nCPM)
- OSGEPL1: (cell type enhanced, 48.2 nCPM)
- OSTN: (cell type enhanced, 7.4 nCPM)
- PALM2AKAP2: (cell type enhanced, 916.8 nCPM)
- PALMD: (cell type enhanced, 662.7 nCPM)
- PARP10: (cell type enhanced, 170.6 nCPM)
- PARVA (parvin alpha): (cell type enhanced, 332.0 nCPM)
- PC: (cell type enhanced, 252.6 nCPM)
- PCDH18: (cell type enhanced, 59.4 nCPM)
- PCED1B: (cell type enhanced, 350.8 nCPM)
- PCOLCE2 (procollagen C-endopeptidase enhancer 2): (cell type enhanced, 432.3 nCPM)
- PCSK5: (cell type enhanced, 551.0 nCPM)
- PDCD1LG2: (cell type enhanced, 46.3 nCPM)
- PDE3B: (cell type enhanced, 2847.0 nCPM)
- PDE5A: (cell type enhanced, 362.0 nCPM)
- PDE8B: (cell type enhanced, 54.8 nCPM)
- PDZD2: (cell type enhanced, 797.9 nCPM)
- PDZRN3: (cell type enhanced, 1163.3 nCPM)
- PECR: (cell type enhanced, 370.7 nCPM)
- PEX11A: (cell type enhanced, 49.7 nCPM)
- PEX19: (cell type enhanced, 14.1 nCPM)
- PFKFB1: (group enriched, 337.5 nCPM)
- PHLDB1 (pleckstrin homology like domain family B member 1): (cell type enhanced, 414.0 nCPM)
- PHLDB2: (cell type enhanced, 463.8 nCPM)
- PKD1L2: (cell type enhanced, 125.8 nCPM)
- PLAAT3: (cell type enhanced, 395.5 nCPM)
- PLEKHG5: (cell type enhanced, 37.0 nCPM)
- PLIN1: (cell type enriched, 879.6 nCPM)
- PLIN4: (cell type enriched, 518.0 nCPM)
- PLIN5: (cell type enhanced, 150.3 nCPM)
- PLXNA4: (cell type enhanced, 779.5 nCPM)
- PNPLA2: (cell type enhanced, 370.0 nCPM)
- PNPLA3: (cell type enhanced, 115.5 nCPM)
- POU6F2 (POU class 6 homeobox 2): (cell type enhanced, 79.9 nCPM)
- PPARG: (cell type enhanced, 2246.8 nCPM)
- PPARGC1B: (cell type enhanced, 99.9 nCPM)
- PPP1R12B: (cell type enhanced, 756.5 nCPM)
- PPP1R37: (cell type enhanced, 1.8 nCPM)
- PPP2R1B (protein phosphatase 2 scaffold subunit Abeta): (cell type enhanced, 702.9 nCPM)
- PRICKLE2: (cell type enhanced, 639.9 nCPM)
- PRKAR2B: (cell type enhanced, 708.3 nCPM)
- PROX2: (cell type enhanced, 5.1 nCPM)
- PRR5: (cell type enhanced, 57.8 nCPM)
- PRR5-ARHGAP8: (cell type enhanced, 12.5 nCPM)
- PRRT4: (group enriched, 20.5 nCPM)
- PRSS23: (cell type enhanced, 999.5 nCPM)
- PRSS51: (cell type enhanced, 16.1 nCPM)
- PSMA1: (cell type enhanced, 256.9 nCPM)
- PTGER3: (cell type enhanced, 734.4 nCPM)
- PTGES3L-AARSD1: (group enriched, 6.9 nCPM)
- PTPRS: (cell type enhanced, 476.7 nCPM)
- PXDN: (cell type enhanced, 292.4 nCPM)
- PYGL: (cell type enhanced, 307.4 nCPM)
- RAG2: (cell type enhanced, 9.0 nCPM)
- RASA1: (cell type enhanced, 663.2 nCPM)
- RASGRF2: (cell type enhanced, 184.7 nCPM)
- RASSF4: (cell type enhanced, 182.4 nCPM)
- RBM7: (cell type enhanced, 19.6 nCPM)
- REDIC1: (cell type enhanced, 55.6 nCPM)
- REELD1: (cell type enhanced, 1.9 nCPM)
- REPIN1: (group enriched, 5.1 nCPM)
- RETSAT: (cell type enhanced, 218.4 nCPM)
- RFESD (Rieske Fe-S domain containing): (cell type enhanced, 81.4 nCPM)
- RFTN1 (raftlin, lipid raft linker 1): (cell type enhanced, 215.4 nCPM)
- RHOBTB3 (Rho related BTB domain containing 3): (cell type enhanced, 801.7 nCPM)
- RHOXF1: (cell type enhanced, 58.7 nCPM)
- RHOXF1P3 (Rhox homeobox family member 1 pseudogene 3): (cell type enhanced, 15.8 nCPM)
- RNF111: (cell type enhanced, 637.7 nCPM)
- RNF150: (cell type enhanced, 597.5 nCPM)
- RPP38: (cell type enhanced, 188.2 nCPM)
- RSKR: (cell type enhanced, 8.7 nCPM)
- RSPO3: (cell type enhanced, 100.2 nCPM)
- S100G: (cell type enhanced, 2.1 nCPM)
- SCTR: (cell type enhanced, 84.2 nCPM)
- SEMA3A: (cell type enhanced, 512.7 nCPM)
- SEMA3G: (cell type enhanced, 14.5 nCPM)
- SFRP4: (cell type enhanced, 143.8 nCPM)
- SGCG: (cell type enhanced, 179.4 nCPM)
- SGK2: (cell type enhanced, 40.1 nCPM)
- SHC1: (cell type enhanced, 18.3 nCPM)
- SHISA6: (cell type enhanced, 377.9 nCPM)
- SHOC1: (cell type enhanced, 376.5 nCPM)
- SIK2: (cell type enhanced, 1896.4 nCPM)
- SIX1: (cell type enhanced, 75.2 nCPM)
- SLC15A5: (cell type enhanced, 57.9 nCPM)
- SLC16A4: (cell type enhanced, 110.6 nCPM)
- SLC16A7: (cell type enhanced, 749.1 nCPM)
- SLC19A3: (cell type enhanced, 671.8 nCPM)
- SLC22A3: (cell type enhanced, 106.3 nCPM)
- SLC25A16: (cell type enhanced, 212.3 nCPM)
- SLC26A1: (cell type enhanced, 11.2 nCPM)
- SLC35A3: (cell type enhanced, 5.2 nCPM)
- SLC35D4: (cell type enhanced, 190.2 nCPM)
- SLC35G2: (cell type enhanced, 99.3 nCPM)
- SLC60A2: (cell type enhanced, 627.6 nCPM)
- SLC7A10: (group enriched, 47.1 nCPM)
- SLC7A6: (cell type enhanced, 306.6 nCPM)
- SLC7A6OS: (cell type enhanced, 320.2 nCPM)
- SLIT3: (cell type enhanced, 586.7 nCPM)
- SMAD6 (SMAD family member 6): (cell type enhanced, 126.6 nCPM)
- SMIM18: (cell type enhanced, 23.7 nCPM)
- SNTG2 (syntrophin gamma 2): (cell type enhanced, 156.8 nCPM)
- SNX21: (cell type enhanced, 66.0 nCPM)
- SORBS1: (cell type enhanced, 1968.4 nCPM)
- SOX5: (cell type enhanced, 4038.1 nCPM)
- SPAAR: (cell type enhanced, 45.3 nCPM)
- SPATA1: (cell type enhanced, 117.9 nCPM)
- SPDYE2B: (cell type enhanced, 5.5 nCPM)
- SPIN2A: (cell type enhanced, 6.3 nCPM)
- SPIN3: (cell type enhanced, 53.3 nCPM)
- SPON1: (cell type enhanced, 291.1 nCPM)
- SPTBN1: (cell type enhanced, 1149.7 nCPM)
- SRCAP: (cell type enhanced, 17.5 nCPM)
- SRPX2: (cell type enhanced, 273.3 nCPM)
- SRRM5 (serine/arginine repetitive matrix 5): (cell type enhanced, 22.3 nCPM)
- STAT5A: (cell type enhanced, 93.0 nCPM)
- STAT6: (cell type enhanced, 238.9 nCPM)
- STON1-GTF2A1L: (cell type enhanced, 24.9 nCPM)
- STPG4: (cell type enhanced, 17.8 nCPM)
- SULT1C3: (cell type enhanced, 13.0 nCPM)
- SVEP1: (cell type enhanced, 723.3 nCPM)
- SYN3: (cell type enhanced, 430.5 nCPM)
- SYNE3: (cell type enhanced, 290.9 nCPM)
- SYT2 (synaptotagmin 2): (cell type enhanced, 73.7 nCPM)
- TBC1D2B: (cell type enhanced, 202.9 nCPM)
- TBL1Y (transducin beta like 1 Y-linked): (cell type enhanced, 69.0 nCPM)
- TBX15: (cell type enhanced, 118.4 nCPM)
- TBX18 (T-box transcription factor 18): (cell type enhanced, 51.3 nCPM)
- TENM3: (cell type enhanced, 865.8 nCPM)
- TENM4: (cell type enhanced, 403.0 nCPM)
- TET1: (cell type enhanced, 109.6 nCPM)
- TEX54: (cell type enhanced, 15.3 nCPM)
- TGFBR3: (cell type enhanced, 526.0 nCPM)
- THPO: (cell type enhanced, 3.7 nCPM)
- THRSP: (group enriched, 43.4 nCPM)
- TIMP4: (cell type enhanced, 20.9 nCPM)
- TLN2: (cell type enhanced, 1149.9 nCPM)
- TMEM131L: (cell type enhanced, 402.5 nCPM)
- TMEM132C: (cell type enhanced, 997.2 nCPM)
- TMEM135: (cell type enhanced, 782.8 nCPM)
- TMEM164: (cell type enhanced, 461.3 nCPM)
- TMEM169: (cell type enhanced, 13.1 nCPM)
- TMEM200B: (cell type enhanced, 12.9 nCPM)
- TMEM266: (cell type enhanced, 71.6 nCPM)
- TMLHE: (cell type enhanced, 218.0 nCPM)
- TMPRSS5: (cell type enhanced, 19.3 nCPM)
- TNFRSF25: (cell type enhanced, 36.7 nCPM)
- TNMD: (cell type enhanced, 10.4 nCPM)
- TNS1: (cell type enhanced, 1235.5 nCPM)
- TNS2: (cell type enhanced, 152.1 nCPM)
- TPRG1: (group enriched, 751.8 nCPM)
- TRARG1: (cell type enriched, 87.4 nCPM)
- TREH: (cell type enhanced, 125.7 nCPM)
- TRGV1: (cell type enriched, 1.7 nCPM)
- TRHDE: (cell type enhanced, 1351.3 nCPM)
- TRPA1: (cell type enhanced, 49.1 nCPM)
- TRPS1: (cell type enhanced, 951.9 nCPM)
- TSEN2 (tRNA splicing endonuclease subunit 2): (cell type enhanced, 140.9 nCPM)
- TSHR: (cell type enhanced, 60.0 nCPM)
- TSPAN15: (cell type enhanced, 123.4 nCPM)
- TTPA: (cell type enhanced, 59.5 nCPM)
- TWF2: (cell type enhanced, 12.3 nCPM)
- TWIST1: (cell type enhanced, 77.7 nCPM)
- UBE2E2: (cell type enhanced, 1164.6 nCPM)
- UCP1 (uncoupling protein 1): (cell type enhanced, 4.2 nCPM)
- UPP2: (cell type enhanced, 210.3 nCPM)
- USHBP1: (cell type enhanced, 48.7 nCPM)
- USP33: (cell type enhanced, 469.7 nCPM)
- USP45: (cell type enhanced, 213.2 nCPM)
- USP50: (cell type enhanced, 50.0 nCPM)
- UTS2: (cell type enhanced, 11.0 nCPM)
- UTS2B: (cell type enhanced, 25.7 nCPM)
- VKORC1L1: (cell type enhanced, 589.8 nCPM)
- WDPCP: (cell type enhanced, 2892.7 nCPM)
- WDR12: (cell type enhanced, 161.5 nCPM)
- WDR93 (WD repeat domain 93): (cell type enhanced, 101.2 nCPM)
- WNT11 (Wnt family member 11): (cell type enhanced, 9.4 nCPM)
- WNT8B: (cell type enhanced, 4.4 nCPM)
- ZC3HAV1L: (cell type enhanced, 16.9 nCPM)
- ZNF117: (cell type enhanced, 315.0 nCPM)
- ZNF354C: (cell type enhanced, 36.1 nCPM)
- ZNF404: (cell type enhanced, 17.0 nCPM)
- ZNF500: (cell type enhanced, 14.9 nCPM)
- ZNF521: (cell type enhanced, 312.3 nCPM)
- ZNF580: (cell type enhanced, 8.8 nCPM)
- ZNF680: (cell type enhanced, 135.9 nCPM)
- ZNF732: (cell type enhanced, 6.8 nCPM)
- ZNF740: (cell type enriched, 330.0 nCPM)
- ZSCAN16: (cell type enhanced, 24.6 nCPM)
- ZSCAN2: (cell type enhanced, 23.0 nCPM)
